microRNA set: Bsdc1
Species: Mus musculus
Database: miEAA, miRTarBase mature

microRNAs (1):
mmu-miR-149-5p
